# immunodeficiency 73a with defective neutrophil chemotaxis and leukocytosis

Organism: Mus musculus
Source: Alliance of Genome Resources disease annotations
Evidence codes: IEA electronic annotation

A combined immunodeficiency characterized by onset of recurrent infections in early infancy, leukocytosis, neutrophilia, decreased TCR excision circles, decreased neutrophil chemotaxis, and T-cell abnormalities that has material basis in heterozygous loss of function mutation in the RAC2 gene on chromosome 22q13.1.

Associated genes (1):
- Rac2 (Rac family small GTPase 2): implicated via orthology, IEA based on RAC2 (Hsa)

Identifier: DOID:0112064
Synonyms: IMD73A; neutrophil immunodeficiency syndrome
Parent terms: is a autosomal dominant disease; is a combined immunodeficiency
